Gene set: cocaine
Species: Homo sapiens
Database: Harmonizome dataset GeneRIF Biological Term Annotations
Description: A tropane alkaloid obtained from leaves of the South American shrub Erythroxylon coca. (Chemical Entities of Biological Interest Ontology, CHEBI_27958)
Set type: biological term
Association: gene-biological term associations from literature-supported statements describing functions of genes
Measurement: association by literature curation

Genes (67):
- ANKK1 (ankyrin repeat and kinase domain containing 1)
- ARRB2 (arrestin beta 2)
- ASIP (agouti signaling protein)
- AVP (arginine vasopressin)
- BCHE (butyrylcholinesterase)
- BDNF (brain derived neurotrophic factor)
- BMPR2 (bone morphogenetic protein receptor type 2)
- CALB2 (calbindin 2)
- CALY (calcyon neuron specific vesicular protein)
- CAMK2A (calcium/calmodulin dependent protein kinase II alpha)
- CARTPT (CART prepropeptide)
- CCR5 (C-C motif chemokine receptor 5)
- CDNF (cerebral dopamine neurotrophic factor)
- CES1 (carboxylesterase 1)
- CES2 (carboxylesterase 2)
- CHRNA3 (cholinergic receptor nicotinic alpha 3 subunit)
- CHRNA5 (cholinergic receptor nicotinic alpha 5 subunit)
- CHRNB3 (cholinergic receptor nicotinic beta 3 subunit)
- CHRNB4 (cholinergic receptor nicotinic beta 4 subunit)
- CNR1 (cannabinoid receptor 1)
- COMT (catechol-O-methyltransferase)
- CREB1 (cAMP responsive element binding protein 1)
- DBH (dopamine beta-hydroxylase)
- DRD2 (dopamine receptor D2)
- DRD3 (dopamine receptor D3)
- ESR1 (estrogen receptor 1)
- F3 (coagulation factor III, tissue factor)
- FAM53B (family with sequence similarity 53 member B)
- FOS (Fos proto-oncogene, AP-1 transcription factor subunit)
- GABRA2 (gamma-aminobutyric acid type A receptor subunit alpha2)
- GRK3 (G protein-coupled receptor kinase 3)
- GRM5 (glutamate metabotropic receptor 5)
- HDAC5 (histone deacetylase 5)
- HOMER1 (homer scaffold protein 1)
- HOMER2 (homer scaffold protein 2)
- HTR2A (5-hydroxytryptamine receptor 2A)
- HTR2C (5-hydroxytryptamine receptor 2C)
- HTR3A (5-hydroxytryptamine receptor 3A)
- HTR3B (5-hydroxytryptamine receptor 3B)
- MANEA (mannosidase endo-alpha)
- MAOA (monoamine oxidase A)
- MBP (myelin basic protein)
- MIR155 (microRNA 155)
- MIR181A1 (microRNA 181a-1)
- MOBP (myelin associated oligodendrocyte basic protein)
- NCS1 (neuronal calcium sensor 1)
- NPY (neuropeptide Y)
- NPY2R (neuropeptide Y receptor Y2)
- NPY5R (neuropeptide Y receptor Y5)
- NR3C1 (nuclear receptor subfamily 3 group C member 1)
- NR4A2 (nuclear receptor subfamily 4 group A member 2)
- NSF (N-ethylmaleimide sensitive factor, vesicle fusing ATPase)
- OPRD1 (opioid receptor delta 1)
- OPRK1 (opioid receptor kappa 1)
- OPRM1 (opioid receptor mu 1)
- PDYN (prodynorphin)
- PER2 (period circadian regulator 2)
- PLP1 (proteolipid protein 1)
- POMC (proopiomelanocortin)
- SIGMAR1 (sigma receptor chaperone 1)
- SLC6A2 (solute carrier family 6 member 2)
- SLC6A3 (solute carrier family 6 member 3)
- SLC6A4 (solute carrier family 6 member 4)
- SNCA (synuclein alpha)
- TFPI (tissue factor pathway inhibitor)
- TSPO (translocator protein)
- WLS (Wnt ligand secretion mediator)
